ATP5PF (Homo sapiens): relations recorded in curated interaction databases

ATP5PF interacts with AARS2 (BioGRID) [PMID 34079125]; ABHD16A (IntAct/BioGRID) [PMID 32296183]; ACAD9 (BioGRID) [PMID 32877691]; ACO2 (BioGRID) [PMID 26344197]; AIFM1 (IntAct/BioGRID) [PMID 29568061]; ALDOA (BioGRID) [PMID 26344197]; ALG10 (BioGRID) [PMID 33961781]; ATP1B3 (BioGRID) [PMID 24981860]; ATP2B4 (BioGRID) [PMID 26344197]; ATP5F1A (IntAct/BioGRID) [PMID 19688755, 27499296, 30021884, 33961781]; ATP5F1B (IntAct/BioGRID) [PMID 16230521, 19688755, 28514442, 33961781]; ATP5F1C (IntAct/BioGRID) [PMID 19688755, 33961781]; ATP5F1D (IntAct/BioGRID) [PMID 19688755, 26344197, 33961781]; ATP5F1E (BioGRID) [PMID 26344197]; ATP5IF1 (BioGRID) [PMID 33961781]; ATP5MC1 (BioGRID) [PMID 33961781]; ATP5ME (IntAct/BioGRID) [PMID 19688755, 26344197, 33961781]; ATP5MF (IntAct/BioGRID) [PMID 19688755, 22939629]; ATP5MG (IntAct/BioGRID) [PMID 19688755, 33961781]; ATP5PB (IntAct/BioGRID) [PMID 19688755, 28514442, 33961781]; ATP5PD (IntAct/BioGRID) [PMID 19688755, 30021884, 31536960, 33961781]; ATP5PO (BioGRID) [PMID 22939629, 26344197, 31536960, 33961781]; ATP6V0C (BioGRID) [PMID 33961781]; AUH (BioGRID) [PMID 32877691]; BANF1 (BioGRID) [PMID 19759913].
ATP5PF interacts with BCL2L2 (IntAct/BioGRID) [PMID 32296183]; BCL2L2-PABPN1 (IntAct/BioGRID) [PMID 32296183]; BLK (IntAct/BioGRID) [PMID 25852190]; BRD3 (BioGRID) [PMID 30554943]; C15orf48 (BioGRID) [PMID 27499296]; C1QBP (BioGRID) [PMID 32877691]; CAV2 (IntAct/BioGRID) [PMID 31980649]; CCDC90B (BioGRID) [PMID 32877691]; CDC16 (IntAct/BioGRID) [PMID 26496610]; CERS2 (BioGRID) [PMID 33961781]; CERS6 (BioGRID) [PMID 33961781]; CHCHD2 (BioGRID) [PMID 27499296]; CISD3 (BioGRID) [PMID 27499296]; CLIP1 (BioGRID) [PMID 35271311]; CLPP (BioGRID) [PMID 32628020]; COA6 (BioGRID) [PMID 22939629]; COQ6 (BioGRID) [PMID 27499296]; COQ8A (IntAct/BioGRID) [PMID 32707033]; COQ9 (BioGRID) [PMID 27499296]; COX15 (BioGRID) [PMID 33961781]; COX5A (BioGRID) [PMID 24981860]; CREB3 (IntAct) [PMID 31515488]; CRYZ (BioGRID) [PMID 32877691]; CS (BioGRID) [PMID 32877691, 34079125]; DERL2 (BioGRID) [PMID 33961781].
ATP5PF interacts with DHCR24 (BioGRID) [PMID 33961781]; DMAC2L (IntAct) [PMID 19688755]; DNAJC28 (BioGRID) [PMID 33961781]; DPP4 (BioGRID) [PMID 34709727]; EI24 (BioGRID) [PMID 33961781]; ENO1 (BioGRID) [PMID 22658674, 26344197]; ENO3 (BioGRID) [PMID 26344197]; EXD2 (BioGRID) [PMID 32877691]; F2RL1 (BioGRID) [PMID 33961781]; FABP5 (BioGRID) [PMID 26344197]; FASTKD5 (BioGRID) [PMID 32877691]; FHIP2B (IntAct) [PMID 34882091]; FIS1 (BioGRID) [PMID 32877691]; FKBP7 (BioGRID) [PMID 26344197]; FOXA1 (BioGRID) [PMID 30572598]; GATD3 (BioGRID) [PMID 32877691]; GBA1 (IntAct/BioGRID) [PMID 26496610]; GFM1 (BioGRID) [PMID 32877691]; GFM2 (BioGRID) [PMID 32877691]; GOLGA5 (BioGRID) [PMID 33961781]; GOLT1B (IntAct/BioGRID) [PMID 26496610]; GSTO1 (BioGRID) [PMID 26344197]; H4C1 (BioGRID) [PMID 30804502]; H4C11 (BioGRID) [PMID 30804502]; H4C12 (BioGRID) [PMID 30804502].
ATP5PF interacts with H4C13 (BioGRID) [PMID 30804502]; H4C14 (BioGRID) [PMID 30804502]; H4C15 (BioGRID) [PMID 30804502]; H4C16 (BioGRID) [PMID 30804502]; H4C2 (BioGRID) [PMID 30804502]; H4C3 (BioGRID) [PMID 30804502]; H4C4 (BioGRID) [PMID 30804502]; H4C5 (BioGRID) [PMID 30804502]; H4C6 (BioGRID) [PMID 30804502]; H4C8 (BioGRID) [PMID 30804502]; H4C9 (BioGRID) [PMID 30804502]; HEATR3 (BioGRID) [PMID 35271311]; HEXIM1 (BioGRID) [PMID 29845934]; HINT2 (BioGRID) [PMID 32877691]; HSCB (BioGRID) [PMID 33957083]; HSPA5 (BioGRID) [PMID 31536960]; HSPD1 (IntAct/BioGRID) [PMID 29568061]; IFITM3 (IntAct/BioGRID) [PMID 30833792]; INPP5K (IntAct/BioGRID) [PMID 32296183]; ITGB3BP (IntAct/BioGRID) [PMID 26496610]; KCNK5 (IntAct/BioGRID) [PMID 32296183]; KDSR (BioGRID) [PMID 33961781]; LONP1 (BioGRID) [PMID 32877691]; LPCAT3 (BioGRID) [PMID 33961781]; LRPPRC (BioGRID) [PMID 32877691].
ATP5PF interacts with MALL (IntAct/BioGRID) [PMID 32296183]; MAPK6 (IntAct/BioGRID) [PMID 21900206]; MAPT (IntAct) [PMID 35063084]; MBOAT7 (BioGRID) [PMID 33961781]; MCUB (BioGRID) [PMID 32877691]; MCUR1 (BioGRID) [PMID 32877691]; MDH2 (BioGRID) [PMID 32877691]; METTL15 (BioGRID) [PMID 32877691]; METTL17 (BioGRID) [PMID 32877691]; MGST3 (IntAct/BioGRID) [PMID 29568061]; MIEF1 (IntAct/BioGRID) [PMID 32296183]; MIEF2 (IntAct/BioGRID) [PMID 32296183]; MOSPD3 (IntAct/BioGRID) [PMID 32296183]; MRM1 (BioGRID) [PMID 29568061]; MRPL11 (BioGRID) [PMID 32877691]; MRPS12 (BioGRID) [PMID 32877691]; MRPS26 (BioGRID) [PMID 32877691]; MRRF (BioGRID) [PMID 32877691]; MSMO1 (BioGRID) [PMID 33961781]; MT-ATP6 (BioGRID) [PMID 33961781]; MT-ATP8 (BioGRID) [PMID 33961781]; MT-ND4 (BioGRID) [PMID 33961781]; MTERF3 (BioGRID) [PMID 32877691]; MTG1 (BioGRID) [PMID 32877691]; MTG2 (BioGRID) [PMID 32877691].
ATP5PF interacts with MTIF2 (BioGRID) [PMID 32877691]; MTIF3 (BioGRID) [PMID 32877691]; MTNAP1 (BioGRID) [PMID 32877691]; MTRES1 (BioGRID) [PMID 32877691]; MTRF1 (BioGRID) [PMID 32877691]; MTRF1L (BioGRID) [PMID 32877691]; NDRG4 (IntAct/BioGRID) [PMID 32296183]; NDUFA13 (IntAct/BioGRID) [PMID 24344204]; NDUFA4 (BioGRID) [PMID 27499296]; NDUFS3 (BioGRID) [PMID 27499296]; NEK4 (IntAct/BioGRID) [PMID 25798074]; NFKB1 (IntAct) [PMID 20195357]; NTSR1 (BioGRID) [PMID 33961781]; OCIAD1 (BioGRID) [PMID 27499296]; OPA3 (BioGRID) [PMID 27499296]; ORMDL2 (BioGRID) [PMID 33961781]; OTC (BioGRID) [PMID 32877691]; P2RY6 (IntAct/BioGRID) [PMID 30833792]; PAF1 (IntAct/BioGRID) [PMID 24981860]; PARK7 (BioGRID) [PMID 22939629]; PDHA1 (BioGRID) [PMID 34079125]; PDK1 (IntAct/BioGRID) [PMID 29568061]; PEX13 (BioGRID) [PMID 33961781]; PHGDH (BioGRID) [PMID 35271311]; PHOSPHO2 (IntAct/BioGRID) [PMID 32296183].
ATP5PF interacts with PLGRKT (IntAct) [PMID 29568061]; PLP2 (IntAct/BioGRID) [PMID 32296183]; PMPCA (BioGRID) [PMID 32877691]; PMPCB (BioGRID) [PMID 32877691]; POMK (IntAct/BioGRID) [PMID 32707033]; PRC1 (BioGRID) [PMID 31586073]; PRDM16 (BioGRID) [PMID 30462309]; PRDX3 (BioGRID) [PMID 26344197]; PTPMT1 (BioGRID) [PMID 27499296]; PTPN9 (IntAct/BioGRID) [PMID 32296183]; PTRH2 (BioGRID) [PMID 29568061]; RALA (IntAct/BioGRID) [PMID 26496610]; RDH11 (BioGRID) [PMID 33961781]; REEP2 (BioGRID) [PMID 33961781]; REEP6 (IntAct/BioGRID) [PMID 32296183]; RETREG2 (IntAct/BioGRID) [PMID 26496610]; RETREG3 (BioGRID) [PMID 33961781]; RPS6KA3 (IntAct/BioGRID) [PMID 21900206]; RPUSD3 (BioGRID) [PMID 32877691]; RPUSD4 (BioGRID) [PMID 32877691]; SCAMP2 (BioGRID) [PMID 33961781]; SCO1 (IntAct/BioGRID) [PMID 29568061]; SDHAF3 (BioGRID) [PMID 27499296]; SFT2D2 (IntAct/BioGRID) [PMID 32296183]; SFXN1 (IntAct/BioGRID) [PMID 29568061].
ATP5PF interacts with SIGLEC12 (IntAct/BioGRID) [PMID 32296183]; SLC15A3 (IntAct/BioGRID) [PMID 30833792]; SLC16A11 (IntAct) [PMID 28666119]; SLC19A2 (BioGRID) [PMID 33961781]; SLC35F1 (BioGRID) [PMID 33961781]; SLC35F2 (BioGRID) [PMID 33961781]; SLC36A1 (IntAct) [PMID 25561175]; SLC38A1 (IntAct/BioGRID) [PMID 25561175, 33961781]; SLC38A2 (IntAct) [PMID 25561175]; SLC43A3 (BioGRID) [PMID 33961781]; SLIRP (BioGRID) [PMID 32877691]; SRSF1 (IntAct) [PMID 19116412]; SSBP1 (BioGRID) [PMID 32877691]; STARD3NL (BioGRID) [PMID 33961781]; SURF1 (BioGRID) [PMID 32877691]; SURF4 (BioGRID) [PMID 33961781]; TACO1 (BioGRID) [PMID 32877691]; TBRG4 (BioGRID) [PMID 32877691]; TFAM (BioGRID) [PMID 32877691]; TFEB (IntAct/BioGRID) [PMID 26496610]; TMEM120A (BioGRID) [PMID 33961781]; TMEM120B (BioGRID) [PMID 33961781]; TMEM161A (BioGRID) [PMID 33961781]; TMEM70 (BioGRID) [PMID 32877691]; TMEM87A (BioGRID) [PMID 33961781].
ATP5PF interacts with TNIP2 (BioGRID) [PMID 27609421]; TOMM20 (IntAct/BioGRID) [PMID 29568061]; TOMM22 (IntAct/BioGRID) [PMID 29568061]; TRAP1 (BioGRID) [PMID 34079125]; TRMT61B (IntAct/BioGRID) [PMID 29568061]; TRUB2 (BioGRID) [PMID 32877691]; TSFM (BioGRID) [PMID 32877691]; TUFM (BioGRID) [PMID 32877691]; ULK1 (IntAct/BioGRID) [PMID 32707033]; UNC93B1 (IntAct/BioGRID) [PMID 30833792, 33961781]; UQCRC2 (BioGRID) [PMID 22939629]; UQCRFS1 (BioGRID) [PMID 26344197]; VDAC1 (BioGRID) [PMID 24981860]; VIRMA (BioGRID) [PMID 29507755]; VWA8 (BioGRID) [PMID 32877691]; XYLT2 (BioGRID) [PMID 33961781]; YIF1B (BioGRID) [PMID 33961781]; YIPF5 (BioGRID) [PMID 33961781]; ZMYM3 (BioGRID) [PMID 33961781]; ZRANB1 (BioGRID) [PMID 35944360].
ATP5PF is in a complex with ATP5F1A (IntAct/CORUM) [PMID 12110673, 14681455, 25938092, 26297831]; ATP5F1B (IntAct/CORUM) [PMID 12110673, 14681455, 25938092, 26297831]; ATP5F1C (IntAct/CORUM) [PMID 12110673, 14681455, 25938092, 26297831]; ATP5F1D (IntAct/CORUM) [PMID 12110673, 14681455, 25938092, 26297831]; ATP5F1E (IntAct/CORUM) [PMID 12110673, 14681455, 25938092, 26297831]; ATP5F1EP2 (IntAct) [PMID 14681455, 25938092, 26297831]; ATP5IF1 (CORUM) [PMID 12110673]; ATP5MC1 (IntAct/CORUM) [PMID 12110673, 14681455, 25938092, 26297831]; ATP5MC2 (IntAct) [PMID 14681455, 25938092, 26297831]; ATP5MC3 (IntAct) [PMID 14681455, 25938092, 26297831]; ATP5ME (IntAct/CORUM) [PMID 12110673, 14681455, 25938092, 26297831]; ATP5MF (IntAct/CORUM) [PMID 12110673, 14681455, 25938092, 26297831]; ATP5MG (IntAct/CORUM) [PMID 12110673, 14681455, 25938092, 26297831]; ATP5MGL (IntAct) [PMID 14681455, 25938092, 26297831]; ATP5MJ (IntAct) [PMID 14681455, 25938092, 26297831]; ATP5MK (IntAct) [PMID 14681455, 25938092, 26297831]; ATP5PB (IntAct/CORUM) [PMID 12110673, 14681455, 25938092, 26297831]; ATP5PD (IntAct/CORUM) [PMID 12110673, 14681455, 25938092, 26297831]; ATP5PO (IntAct/CORUM) [PMID 12110673, 14681455, 25938092, 26297831]; MT-ATP6 (IntAct/CORUM) [PMID 12110673, 14681455, 25938092, 26297831]; MT-ATP8 (IntAct/CORUM) [PMID 12110673, 14681455, 25938092, 26297831].